Organism: Macaca mulatta
Source: Gene Ontology annotations
Aspect: cellular component
Evidence codes: IBA biological aspect of ancestor; IEA electronic annotation

Genes annotated directly (3):
- AURKB (aurora kinase B): is active in, IBA | part of, IEA
- GTF2B (general transcription factor IIB): is active in, IEA
- MAD1L1 (mitotic arrest deficient 1 like 1): located in, IEA | is active in, IBA | colocalizes with, IEA

Genes annotated directly: located in, IEA | is active in, IBA (12):
BUB1B, CENPC, CENPW, CKAP5, CLASP1, CLASP2, DCTN1, MAD2L1, MTBP, NDE1, NDEL1, ZNF207

Genes annotated directly: located in, IEA (86):
A0A1D5QK65, A0A5F8A6J7, ACSL6, APC, BGLAP, CBX5, CDC20, CDT1, CENPE, CENPF, CENPI, CENPM, CENPO, CENPS, CENPT, CEP192, CFDP1, CHMP1B, CHMP2A, CHMP2B, CHMP3, CHMP4A, CHMP4B, CHMP4C, CHMP5,
CHMP6, CHMP7, CSNK1A1, CSNK1A1L, DCTN2, DCTN5, DCTN6, DSN1, DYNC1I1, DYNLL1, ERCC6L, FBXO28, FIRRM, HJURP, HNRNPU, HSF1, ITGB3BP, KAT2B, KAT5, KAT8, KIF18A, KNL1, LOC693699, LRWD1, MEAF6,
MIS12, NDC80, NSL1, NUF2, PHF2, PHF6, PMF1, PPP1CC, PPP1R12A, PRP4K, PSEN1, PSEN2, RASSF2, REC8, SEH1L, SEPTIN4, SEPTIN7, SKA1, SKA2, SMC1A, SOX7, SPAG5, SPC24, SPC25, SPDL1,
SS18L1, SUGT1, TM9SF1, TP53BP1, TPR, TRAPPC12, WAPL, XPO1, ZNF276, ZW10, ZWILCH

Genes annotated directly: is active in, IBA | located in, IEA (20):
- A0A1D5QZV0
- A0A5F8AM90
- ANAPC16 (anaphase promoting complex subunit 16)
- BIRC5 (baculoviral IAP repeat containing 5)
- BUB1 (BUB1 mitotic checkpoint serine/threonine kinase)
- BUB3 (BUB3 mitotic checkpoint protein)
- CENPH (centromere protein H)
- CENPV (centromere protein V)
- CHAMP1 (chromosome alignment maintaining phosphoprotein 1)
- DYNC1LI1 (dynein cytoplasmic 1 light intermediate chain 1)
- H9H3J4
- INCENP (inner centromere protein)
- KNSTRN
- PAFAH1B1 (platelet activating factor acetylhydrolase 1b regulatory subunit 1)
- PLK1 (polo like kinase 1)
- SGO1 (shugoshin 1)
- SKA3
- TEX14 (testis expressed 14, intercellular bridge forming factor)
- TTK (TTK protein kinase)
- ZWINT

Genes annotated directly: located in, IEA | colocalizes with, IEA (6):
DYNLT3, NUP37, KIF2C, NUP107, NUP133, NEK2

Genes annotated directly: colocalizes with, IEA (6):
- RANGAP1 (Ran GTPase activating protein 1)
- NUP85 (nucleoporin 85)
- SEC13 (SEC13 homolog, nuclear pore and COPII coat complex component)
- AHCTF1 (AT-hook containing transcription factor 1)
- NUP43 (nucleoporin 43)
- NUP98 (nucleoporin 98 and 96 precursor)

Genes annotated directly: is active in, IBA (11):
- AURKA (aurora kinase A)
- CENPA (centromere protein A)
- DYNC1LI2 (dynein cytoplasmic 1 light intermediate chain 2)
- H3-3B (H3.3 histone B)
- H3Y1 (H3.Y histone 1)
- LOC114669849
- PLK2 (polo like kinase 2)
- PLK3 (polo like kinase 3)
- PLK5 (polo like kinase 5 (inactive))
- SGO2 (shugoshin 2)
- SPOUT1 (SPOUT domain containing methyltransferase 1)

Further genes annotated to more specific terms (10):
BOD1 CCNB1 CENPK CENPL CENPN CENPP CENPQ CENPU KNTC1 ORC2

GO term: kinetochore
A multisubunit complex that is located at the centromeric region of DNA and provides an attachment point for the spindle microtubules.
Identifier: GO:0000776
Synonyms: condensed chromosome kinetochore; condensed nuclear chromosome kinetochore
Parent terms: is a intracellular membraneless organelle; is a supramolecular complex; part of condensed chromosome, centromeric region
Child terms with annotated genes: inner kinetochore (14); outer kinetochore (21); RZZ complex (3)
